# cardiomyopathy, hypertrophic;

Organism: Homo sapiens
Source: Harmonizome dataset GAD Gene-Disease Associations
Set type: disease
Association: gene-disease associations curated from genetic association studies
Measurement: genetic association by data aggregation from genome-wide association and other genetic association studies

Genes (12):
- ACTC1 (actin alpha cardiac muscle 1)
- ANKRD1 (ankyrin repeat domain 1)
- CSRP3 (cysteine and glycine rich protein 3)
- MYBPC3 (myosin binding protein C3)
- MYH7 (myosin heavy chain 7)
- MYL3 (myosin light chain 3)
- TCAP (titin-cap)
- TNNC1 (troponin C1, slow skeletal and cardiac type)
- TNNI3 (troponin I3, cardiac type)
- TNNT2 (troponin T2, cardiac type)
- TPM1 (tropomyosin 1)
- TTN (titin)
